Organism: Rattus norvegicus
Source: Rat Genome Database Pathway Ontology annotations
Evidence codes: ISO sequence orthology

Genes annotated directly (33):
- Trrap (transformation/transcription domain-associated protein): ISO PMID:21502417
- Ino80e (INO80 complex subunit E): ISO PMID:21502417
- Mrgbp (MRG domain binding protein): ISO PMID:21502417
- Uchl5 (ubiquitin C-terminal hydrolase L5): ISO PMID:21502417
- Actr5 (actin related protein 5): ISO PMID:21502417
- Ruvbl1 (RuvB-like AAA ATPase 1): ISO PMID:21502417
- Ep400 (E1A binding protein p400): ISO PMID:21502417
- Morf4l1 (mortality factor 4 like 1): ISO PMID:21502417
- Kat5 (lysine acetyltransferase 5): ISO PMID:21502417
- Morf4l2 (mortality factor 4 like 2): ISO PMID:21502417
- Dmap1 (DNA methyltransferase 1-associated protein 1): ISO PMID:21502417
- Yy1 (YY1 transcription factor): ISO PMID:21502417
- Znhit1 (zinc finger, HIT-type containing 1): ISO PMID:21502417
- Ruvbl2 (RuvB-like AAA ATPase 2): ISO PMID:21502417
- Actl6a (actin-like 6A): ISO PMID:21502417
- Vps72 (vacuolar protein sorting 72 homolog): ISO PMID:21502417
- Ino80d (INO80 complex subunit D): ISO PMID:21502417
- Epc1 (enhancer of polycomb 1): ISO PMID:21502417
- Nfrkb (nuclear factor related to kappa B binding protein): ISO PMID:21502417
- Actb (actin, beta): ISO PMID:21502417
- Ino80b (INO80 complex subunit B): ISO PMID:21502417
- Brd8 (bromodomain containing 8): ISO PMID:21502417
- Mcrs1 (microspherule protein 1): ISO PMID:21502417
- Srcap (Snf2-related CREBBP activator protein): ISO PMID:21502417
- Yeats4 (YEATS domain containing 4): ISO PMID:21502417
- Actr8 (actin related protein 8): ISO PMID:21502417
- Ino80 (INO80 complex ATPase subunit): ISO PMID:21502417
- Actr6 (actin related protein 6): ISO PMID:21502417
- Epc2 (enhancer of polycomb 2): ISO PMID:21502417
- Ino80c (INO80 complex subunit C): ISO PMID:21502417
- Meaf6 (MYST/Esa1-associated factor 6): ISO PMID:21502417
- Tfpt (TCF3 fusion partner): ISO PMID:21502417
- Ing3 (inhibitor of growth family, member 3): ISO PMID:21502417

Pathway: INO80 family mediated chromatin remodeling pathway
The INO80 (inositol requiring 80) family of remodelers has been initially purified from Saccharomyces cerevisiae. It promotes transcriptional activation and DNA repair.
Identifier: PW:0001408
Parent terms: is a chromatin remodeling pathway
